Transcription factor: GFI1B (growth factor independent 1B transcriptional repressor) (part 3 of 3)
Species: Homo sapiens
Database: TFLink, small- and large-scale evidence

Targets, continued:
SHKBP1 FAIM2 DOCK4 SFTA2 FCHSD1 JAK1 PDE7A DNAH2 NOG CPAP ZBTB6 WNT7B LRRC7 BIRC6 RALBP1 METTL5 KRTAP5-5 C1orf52 DPP10 RNASE11 CHPT1 LRPPRC TRAK2 SUFU MAP2K6
IWS1 YPEL3 RELN IKBKB IL27RA NAA15 SESN1 REDIC1 PGM2 ACADS COX6A1 H2BC21 AKAP17A BBLN ZNRF3 TMPO PKD2L2 MON2 KICS2 UBN1 OGDH LIN7B BST2 ORC3 RSPH6A
GLT8D2 ELP1 MRPL32 PSENEN RBFA ZC4H2 ACBD5 CANT1 PPIC SF3B4 DOCK7 BCL2L1 VIM ADAMTSL5 RIPK1 ZNF736 ANKRD13C-DT MAX GPR39 SLC38A10 ART1 ARL14EP CCND1 SLC25A30 CDKN2D
WBP1L YES1 RAC1 TTL SIX5 CASP8 PYGM NDUFS5 PLOD1 LLGL1 NFATC2IP EZH2 RPS5 TSNAX-DISC1 MDP1 FATE1 HAUS3 DNA2 CFAP58 FGF2 DUSP23 AP4M1 TALDO1 MAP3K6 NUDCD1
CCDC85B TP53I3 CORO2A NOS1AP AKT2 LRP3 RNF208 EMP1 ZBTB14 CD226 ZBTB5 PROSER2 PHGDH PLCXD2 TBC1D19 AUP1 PITRM1 SCARB1 HAUS8 ANAPC15 ALG12 B3GNT9 CLASRP SMAD2 TSEN34
POC1A CYP2R1 TPRN EEIG2 PLPPR3 RNF24 WDR44 PKMYT1 CFAP107 AMHR2 DNHD1 NOA1 PTDSS2 ANKRD52 RENBP AOPEP AP3M2 PSMC3 IRF2 CFAP20 PSMD5 PAM16 TRAPPC8 USH1G WDHD1
SRSF6 HINT3 YIF1B PLCB2 ARL6IP6 TMEM14B NUP50 SLC75A1 UTS2B TBC1D17 SLC5A2 TXLNG CILP ANKHD1 PCDH10 BET1L CAMSAP2 MBTPS1 SBNO1 CAPZA1 PRMT7 CIAO2B EEF2 XRN2 UBXN6
ZBTB2 SAXO6 ADORA3 RNF7 BRAP SWT1 NHLRC4 ARF4 RELCH VRK3 SNX15 HS6ST1 ZNF451 SGCE FUT1 HOXC6 SFN NRTN C18orf32 CCRL2 CDK3 DGAT1 RPL39L ASPHD1 VEGFD
VPS13D CCNI AP5Z1 RPL15 TMED9 RPRD2 HECTD1 MRPS10 LYPLA2 CFAP298-TCP10L CHMP2A FNDC5 SLC7A11 TMEM165 CHMP4B MYCBP2 GIN1 BTK ZNF830 ATG9A RANBP3 OXLD1 FARS2 FYRD1 TFPT
RGS16 SDHD TJAP1 TATDN3 IFT57 CHMP2B MFAP3 IMPACT GMCL1 ULBP1 XPOT PASK SLC25A11 SPRED2 CARF CGB1 CEL DLL3 RPLP1 PRKCSH DLEU1 SCAMP4 DSG2 CSDE1 SPAG9
TBC1D31 ELF4 OTUD3 WDSUB1 FAM89B IPO8 ZNHIT1 STRN PMM1 SLC7A6OS EIF4H ARHGEF17 CLPTM1L CD3G HHEX RPEL1 C6orf141 CYP4F3 ANXA7 MTHFD1 GAPVD1 NSMF SMIM10L2A TTC21A RNASEH1
GK EIF2AK1 GRWD1 LHFPL5 DUSP18 SMAD5 ANKH ACTN3 SH3YL1 UBE2B C16orf95 MED29 INTS4 RPL17-C18orf32 P2RY1 DTD1 DROSHA UCP2 PTPN4 GABRQ CDC45 LDAF1 THOP1 ABHD3 CABIN1
C10orf143 CHRDL1 TCAF1 CREB3L4 CIAO2A CTSS PINLYP CDCA7 FZD5 KLHDC8B MUC1 YARS2 CNBD2 PIMREG EIPR1 GSDMD DLX1 FBH1 PLEKHO2 HOXB2 NFKBIL1 PARD6A ETFB UMAD1 MEAK7
MZT1 GLO1 NOTCH1 FBXL15 NUDT4 UQCRC2 BAZ1B IDH3B CDC20B EIF5A2 RPS6KB2 PCM1 PTPRN2 UBTD1 DDX11 YRDC RNF138 LYST SFT2D2 MED27 LRRC23 PCIF1 ZC3H11A NHSL1 EIF5B
ARF6 NADSYN1 MRPS12 WDR37 BMS1 HYLS1 TPM2 BRMS1L CDK15 LRP8 FTSJ1 MCCC1 SULT6B1 ZFYVE28 RGP1 KAT2B SPAG8 HS3ST3A1 SMIM15 CADM1 MEIS2 IFT80 ATP6AP1 MRTFA ALKAL2
SMC6 TRERF1 PDSS1 SLC25A51 TIMM44 SPATA4 CNN2 FAM241B EIF2AK2 FBXL18 AGO4 NYAP1 KPNA5 DYNC2H1 AURKAIP1 PPRC1 TLR3 PGBD2 PTRH1 HS3ST2 WDR25 G6PD EPOP EWSR1 ATP5PF
EP400P1 MLEC CLCN5 SLC4A2 ZNF615 SPTA1 IGHMBP2 KEAP1 SDF2 PPM1H ZNF446 HMMR TERF2IP RPL37 DLG5 SREBF2 CYP11A1 AIDA ODR4 RNF8 FAM174B NVL MNT C14orf93 ITGAM
MMS22L ZC3H11D ABCB6 UQCC3 PLA2G1B ID1 SPTY2D1 MYO1C GALNT10 WNT16 ULK4 UBE4A DYNLT1 PSMD1 TMEM205 SNX1 CYB5D1 JMJD1C ASTN2 HSD3B7 ZNF850 IER3 FOXO3 ERAL1 HSF4
SLC10A3 NBL1 F2RL3 FRS2 ADAT2 NLRP12 H3-4 IDH3A SYT11 PPP6R3 RINL CDK10 SPEF1 ZCCHC12 IZUMO1 HMGN5 KLHDC3 NFKBID CYTH2 CREB3L3 RBFOX2 DENND2B HAPSTR1 FIBP HS1BP3
PUS10 PBX2 MLYCD UHRF1 APBB3 RO60 COX6C TMEM82 BORCS6 CKS2 RMDN3 PSMC1 UBA52 NFKBIA TRAJ40 NSMCE4A IST1 GCFC2 ERICH6 TMEM192 SPAG4 TMEM248 KIF14 SLC25A39 XPNPEP1
IPO7 SAP18 BLOC1S3 BORCS8 CDK17 MCIDAS PHTF1 PALS2 C19orf84 SSRP1 WSB1 TES MMACHC POLH FNDC3A PPP2R5E LRCH3 DIMT1 MBD3 PDS5A FBXW11 INF2 PIGM COA7 PTK2B
SERPINH1 RAB8B UCK1 ZNF391 SYT7 SYT8 DNMBP HDAC4 CS GK5 HAS3 WRAP53 LRRC8C CEBPA POLR2F ARL3 SCD DNAAF10 KLHL24 FRYL TMCO1 RBM17 CSK H2BC17 ACVRL1
PIGV ZBTB26 CBY1 HEXIM2 DNPH1 OXA1L BCKDK BEND3 IGLV3-21 ATP8A2 CCDC137 GEMIN5 CLP1 FYN SELENOH SLC20A1 GRPEL1 COX5B NIFK FRMD8 THAP12 EFHD1 EML1 GLIS2 CACTIN
CHAC1 EXOSC4 GABPB1 FBXO25 KANK1 KDM5A C6orf120 SCO2 CD47 HSPA14 LASP1NB RBSN DAAM1 KCNH1 NFKBIZ BBX ZNF521 ZBTB16 TNFAIP1 NT5DC2 WNK1 ZFHX4 EFCAB14 PPP1R3E STARD5
GSTZ1 GPSM1 CREM NUP214 ANO8 APBB2 C17orf113 RADIL EVI5L BPTF ESF1 ZNF488 HSPA4 VPS26B ZC3H10 SQLE ZNF517 MCM4 SPTBN2 DNAJB2 RHOBTB3 APC ENHO TRIM69 KLHL23
HOXB6 ASRGL1 ILF3 LRRN4 CILK1 MYOM3 HJURP FOXO6 PML EPPK1 SURF2 POGK TARS1 EXOSC10 PPP4C ALKBH4 PLOD3 FDPS SOCS4 NEURL2 MFN1 ZBED1 HACL1 UBA5 SDCBP
TSSK6 LDLR FIG4 ATG2A PGAM5 HABP4 ZNF490 MFF ALG1L2 SIRAL2 MAD1L1 ADORA2B PSMG3 GPAA1 HSPB2 CHUK KLLN RAB32 EAF2 DNAJC25 ZMYM1 CARM1 HIP1 CNIH3 MTO1
TTBK2 DHX15 ZBTB7C MNAT1 PRRT2 INO80 TRIM66 SOCS7 PDE5A SCLT1 ZFP69B ING5 BAHD1 MIGA2 BAMBI TMTC2 MARCHF5 OSTC COPA UACA G0S2 BBIP1 UPK1B TMEM106C PIAS1
RNF215 ACBD3 RPUSD2 FBXW2 TRIM14 RNF126 RNF26 SWI5 ACSL6 GTF3C1 ZNF780A ZNF626 PHIP PSMC3IP SEPHS2 ORC6 HTR1E SRD5A3 USP47 IPMK BEST1 CTF1 ZBTB37 TNFRSF18 DLX3
URGCP AXIN2 RAD9A PTCH1 FOXA2 H3C1 DBR1 RUFY2 ZNF546 PI4KA AAR2 SPP1 CDHR4 KCNH6 SLC29A1 MAP7 COPS7A DAPK3 TMUB2 YWHAZ RNF144A SCNM1 PMS2 SKI PPARGC1B
SERINC4 FAM131A SARAF MTDH CAMTA1 HACL2 CNPPD1 DYNC1H1 CENPP ESYT2 ZNHIT2 DOCK8 VWDE KRTAP2-4 MTA2 GPD1 GMDS DRC2 ITGAV SMYD3 IER5L ATIC PPP6R1 FBXL5 LZTR1
APMAP SNAPC4 RNF32 TMEM179B ENTPD4 POMGNT2 PYCR1 SUMO2 EFNA3 TJP3 MAP3K3 VARS2 SNAI3 NADK VCPIP1 YBEY NNT ADGRB1 MTSS2 PPWD1 SH3GLB1 ERCC2 FZD4 GCH1 ACO1
RFNG SLC27A4 PNPLA6 CHCHD7 C9orf40 TRMT1 PMEL AKT3 PBX3 TMX4 DLX2 EFL1 ENTREP3 ZNF799 EID2 FLVCR1 UNC13A ZNF511 RNMT TMT1B FMNL1 ZNF343 COXFA4 ANKRD12 NDUFS8
UBE2S TIPARP HOXB9 RPS3 VPS13A ANO10 LCP2 TMEM247 CABLES2 ZC3H14 ANKRD2 UXS1 RNF113A TENT5B TBX6 CDC37L1 DOCK6 FAM174A RAD23B FAM187A ZNF250 VPS29 BPHL CHD9 SEL1L3
B3GAT3 SPI1 PSME3IP1 THAP5 NPM3 CTXN1 RASSF6 RXRA WDR62 TTC9C ZNF740 DLGAP4 PRELID3B CENPM NUDT4B FAM161B GRB7 MCM3 SYPL1 ALDH2 SYMPK CKAP2L TAF1A MCTS1 FAM120A
TMEM203 TLN2 VAV1 SLC5A11 SEC63 GP6 NABP1 MRPL52 F8 TLE2 TIGD7 UBFD1 ARL15 FBXO34 TRBV13 ZFP14 DDX52 ANP32B ST6GAL1 PRND TESC RAVER2 ELAC2 CCNG1 DMBX1
RANBP10 PLAU SS18L1 C19orf25 RBM46 PUS7L ZFP37 CNNM2 ZSCAN12 TOP2A UQCC2 PRKCA CSF3R GPR148 UBR5 PRRC2A CAPN11 STAT2 ECI2 PREX1 MRM2 NRBF2 DMC1 RAB20 C19orf33
ANKDD1A TASOR2 INTS7 SCN9A DNMT3B RNF185 SUN2 IL13RA1 ARHGAP44 FCER1G NAA80 ABHD10 DNAJB9 MED24 MEF2D GORAB CFAP206 KANSL2 MILR1 SPRING RCHY1 C8orf58 COA1 FARP2 MKRN3
MRPS26 ALKBH5 CAPZB SAMD4B AIFM1 ZBTB11 CLN3 RPS17 MFAP1 MEGF8 HMSD ADIPOR2 MUS81 WIPF3 ALOXE3 ALDH5A1 PIK3C3 LAMA5 MAP3K12 COG2 CCDC184 DGKQ SMAP2 R3HDM4 LAGE3
NRIP1 ZNF878 JMJD4 LGR5 PARP1 SRSF4 PHC3 CATSPERD LYPLAL1 ZDHHC17 CPTP H2AC11 PSPC1 KDSR TNFRSF10A ICE1 TDRP DHDDS MAPK13 KCTD21 CD300LG GTF3C4 ALYREF NUCKS1 PTPN7
CD53 CNOT2 SKIDA1 NEK11 EIF1 ZNF562 NGDN TRAPPC6B CENPK SYNJ2BP-COX16 AMZ2 PRPF4 FAM107B DUSP13B TLCD4-RWDD3 PHF21B CDC42BPB DEPTOR C2orf15 PIP4P2 PCBP1 KCTD7 TMC8 CACNA1F SPDL1
GH1 GRM8 MYORG PPP1CB EXOC3 INIP DUS3L LAMP2 SMTN NR1D2 PPP1R3G GTF2H3 RAD51AP1 KLHL6 TSPAN10 SFTPA2 SRSF3 CEP43 GALNT4 ZNF678 EIF3J MAN1B1 FBXO9 RBM43 SETD3
CDK2AP2 NES SRGAP1 CNNM3 SYNGR4 PHF13 ATXN7L3B KRABD2 PRKAB2 ZNF593 HLA-C CD72 STX1A ABHD14B SLC7A8 IFTAP MATCAP1 SMDT1 EAPP ARMC1 DOCK11 ZNF511-PRAP1 ELAVL3 SMOX DRG2
RRP1B SMARCC1 NME1 ZYG11B TAF13 ZNF17 ZNF582 TNFRSF8 ANXA2R ALDH6A1 TSSK3 SPIN2B PCDHGA9 IL21 FKBPL OGFOD2 ZNF839 WDR4 MNX1 ZNF442 RNF145 AVPI1 KLHDC4 PLPP6 TMEM45A
GSS TOR1AIP1 DHCR7 TPRG1L STARD6 B3GALT6 PAPOLG TOMM7 TMEM209 CYP26A1 TBKBP1 TIFA PBRM1 PPP6C PABPC4 PPP2R5B DISC1 WNT5A RFXAP YEATS4 ZNF845 NSMCE3 TSPAN13 ADNP2 UPF2
CHTOP MSRB1 SEC23IP KLHL27 TYK2 FBLN2 NME3 PDE4C AMD1 UBALD1 ZNF319 ZNF792 ZC3H7A KRCC1 ZNF583 HES1 PIKFYVE JUP DNAJB11 CGRRF1 TSR3 SPIN1 HBG2 RPS6KB1 LSM14B
PLEKHA3 EIF4A1 BAG4 DLST NPW NOB1 CELF3 ZNF611 TMEM9 GOLT1B ZC3H8 SETD1B SMAD7 PARPBP ACAA2 LIN52 MAPT WHR1 PI16 TP53 TSSC4 LMBR1 TMF1 NUP107 UBL5
NDUFC2 XRCC2 HEPH KDM4A TAFA2 KMT2E ITPKA TTC24 AKAP3 PPAT SMG5 PPP1R11 NR2F6 TYW2 C9 CCDC148 C15orf40 C11orf71 PDE3B LDB1 ILKAP ZNF34 PRPF3 AURKA SAP30BP
PRKAB1 EPHB3 TTC21B TNRC6B PPM1B TREX2 BCL6 NOP16 NDUFB3 LGALS1 SENP1 ZNF717 MYLIP USP8 GLT8D1 GALE CREB1 RBM34 PPOX DNAJC28 SPTAN1 IMPA2 METTL21A REXO2 SEC14L2
MTF2 THRAP3 PGBD5 NEDD4L CYP46A1 CNTFR PKIG TM4SF19 ABCC4 NRF1 LRRC46 NXT1 RABGAP1L DCAF13 ZNF483 AAK1 RHOT1 RTKN2 CCR1 ANKHD1-EIF4EBP3 ODAD1 CHCHD4 COA3 ANKRD16 NFYC
CBFA2T3 EFHC2 IFIT1B OTULIN SGTA ADH5 ETS2 TRAM2 BRIX1 TM9SF2 RPS24 SNRPD2 RNF181 PLEKHF2 CNOT7 CFAP57 TOMM40L RHBDF1 SCOC SDHAF3 ELF2 CWC27 BIRC2 CDNF HSPB1
SCAMP2 GAS2L1 LZTS3 SLC26A5 FLOT2 TINCR PRPF40A MTMR10 PRDX6 IGF2BP1 INPP4A KHK LAMTOR1 FASTKD5 NDOR1 ACTL6B SLF2 SMURF2 KCNMB3 CPSF1 FAM156A YPEL4 GEMIN6 PMPCB NACC2
ADSL MITD1 MYO7A ZNF93 TYMS WDFY3 CKLF-CMTM1 NR4A2 ZNF527 GAB2 DICER1 AQP10 SENP2 CCNG2 ODC1 ESPNL KLK6 VIRMA ZDHHC8 DTYMK RILPL2 AQP8 DGKZ LENG1 ARHGAP33
KHDC1 ZFP90 EEPD1 MCM9 RPL27A IFITM3 NPHP3 USP9X TMEM39A C4orf46 PSKH1 GNG3 TCEA1 NFE2L1 TPRKB RITA1 SLIRP-OT1 ACVR1 ZNF84 ZNF710 RPS29 FAHD2A DNPEP KIRREL2 POFUT2
DDI2 PNISR YIPF7 GP1BB TTC31 ATG14 COQ10A PPM1D EXT2 SIPA1L1 FBF1 ARMC8 BEND6 ZNF787 EPHA2 WDR82 RFC1 APEX2 E4F1 NDUFA7 SLC7A7 METTL2B PNMA8C WBP2 IGF2BP3
NEK8 GMPPA SMG6 ZNRF1 VAT1 HIVEP1 C8orf82 NDEL1 RPP14 KLHL5 NBPF3 ANKRD26 KPNB1 CHAMP1 CYRIB ANK2 TIMM21 STAP2 PIP4P1 CCDC7 COL16A1 HIPK1 EMG1 GPR35 MKKS
DEK ATP13A2 BAG3 RAPGEF3 ACAD10 PCBP2 XPO1 PUM3 ECSIT CFAP276 MRPS16 LSM14A CLASP2 TMEM38B KIFC2 KLB TMEM147 BCL2 AMDHD2 PC RMI2 CDKN1C TSLIG3C LYSET RNF38
PRMT2 PFKFB2 EXOSC9 PSMC4 FBXL8 INTS11 TBXA2R ZNF396 CEP290 ALOX5 TECPR1 PLD3 ZNF320 MAPKAPK3 VANGL1 LEO1 CAMK2G DYNC1LI2 CAND1 ALMS1 SYF2 CDKN3 COA5 NFIX ROR2
SPC24 ARID4A AP5S1 MROH1 ZMYND10 TAF5 MAP2K1 ULK1 MRPS18B MRPS2 ALG5 ZFAND3 BATF3 NCOA3 HROB S100Z KATNAL2 RNF123 PARD6B SMIM12 ZNF816 CRY1 SACK1F TTLL1 RSL24D1
SLC17A2 RPS28 KIZ TMEM141 KIF18B TNS2 YAE1 ZNF432 GATC RIC1 WIZ FXYD5 DRC11L LRP6 NOP9 ZCRB1 POU3F1 COMTD1 ZNF428 FAM216A CWF19L2 APOE S100A11 RPS10 ZNF221
DHX38 RAB36 MPC1 SELENOO CTNNBL1 ZFYVE1 FOXK1 CBX7 TMEM123 ANKRD28 CALM3 ADHFE1 MKLN1 SLC33A1 UBE2D3 TFDP1 C22orf46P UBE2W POU2F2 TEX9 PROKR1 ARHGEF16 ZNF766 LSM4 MC5R
ZNF672 ZNF263 KCNN1 ARIH2 LRRC4B NPHS1 PRPF40B ACSL3 FZD8 SPIN4 ST20 ARHGAP19 TNNC2 HES4 IQSEC1 SDHAF1 DMAC2L DUSP3 TSC2 SLC25A5 ELAVL1 AP3D1 MBD4 TBX18 MTCH1
PPP1R16A CDC26 CNOT6L PSMC6 ADGRE3 SUSD3 RHOG TGFBR3 ADPGK PSME4 MANF KCNQ4 JRKL STAT5B SLC71A2 UTP18 EEF1D TOM1 TP53BP2 S100A1 DCUN1D2 IBA57 RSAD1 JUN OAZ2
ZNF395 RPL18A NDUFV3 SLC22A23 PADI2 GPR176 C1D ZNF770 IQGAP2 GNAT2 TRGV1 UTP3 LINC03040 MTCL1 MFAP3L NDUFAF7 PRICKLE4 TAF8 GINM1 TMEM63A USP24 RWDD2B SNTB2 UBIAD1 GPATCH8
GSTM4 AANAT ELK4 TMUB1 ACTR2 POLI GPR137 RAB11FIP3 NAP1L4 B3GLCT RCC2 MZF1 RANBP1 IFNAR1 MTNAP1 ARID2 UBE2D4 FUCA2 PTOV1 PPY AKR1A1 PES1 NUP85 CPEB4 KDM3B
ASXL2 TBXAS1 PNMA8A DCAF1 PPP1R16B TOMM20 BMP6 ATPAF1 ULBP2 CRTC3 IGLV4-69 TUBGCP3 ERGIC1 CDK7 RFX2 MRPL28 TRAJ12 RCAN3 PRSS16 CERS1 ZNF16 KIFC1 DCP2 GIMD1 KPTN
WASL COX4I1 HPS6 UAP1 AQP6 UBE2M SPATA20 ABCA3 ECHDC1 PI4KB EIF4EBP3 TESK1 C8orf33 PIGL MTMR14 POLG2 NUB1 SIRT2 MACC1 CHLSN PANX2 JSRP1 EREG MPHOSPH6 MSTO1
ARV1 LRRC61 CFAP221 BTF3 PLEKHA6 ZMPSTE24 IGFBP4 SSH2 STRIP1 THAP4 BUB3 WRN ARHGEF39 CNTRL GRK3 TRIM63 UEVLD SMIM30 PTPN9 TTYH2 C12orf60 PDCD2L ATP5PO BAIAP3 TIGAR
RNF130 DNASE1L1 RMND5B TRAFD1 TAF1D KHSRP EPX GLS2 NONO NR2C1 RABGAP1 ZNF862 ZNF160 PROCA1 FNDC3B SLC25A29 OVCA2 UBE2L5 KIAA0825 ZNF407 CFAP144 SRM KRAS SMC2 SLC17A7
ZNF100 RFX7 ZNF331 WFS1 ZNF510 TASOR GSTCD CDC25A ZWINT GDPD1 DKC1 B9D1 PURA TIFAB SRSF8 ARSG GTF2H1 PTPRJ RPUSD1 CDC6 SYS1 HEXB SLC38A2 TIMELESS DDX24
CC2D2B NR2C2 CRPPA ADCY3 PDLIM1 EFCAB12 DLGAP5 ARHGEF7 SELENBP1 CFAP52 NAPEPLD STAM2 SMARCC2 PAX6 CNNM4 ZSCAN5A PEX11B OXCT1 LUC7L2 ATP6V1A SGK2 DBF4 NCAPG KIF2C OS9
FOLR3 VEZF1 PHRF1 NPDC1 DISP2 PDHA1 TSPAN16 NUMA1 TRAPPC5 SNAPC2 HSPH1 SNX22 CNOT3 YIF1A USP33 ADGRB3 MBD3L1 ENO3 WASF3 CBFA2T2 TBC1D23 LRRC3C COQ9 PARS2 TRABD2A
CLSTN3 BAG2 PA2G4 TTC3 BBS1 HIVEP3 TRAPPC14 CAPN2 ATXN7L1 ADPRM RXRB CRIPAK USP6NL CMTM4 SIKE1 MED4 GDPGP1 TANC1 ZDHHC13 TNIP2 VIPAS39 USP38 SUGCT ERBIN ZNF703
CATSPER4 MET FEM1C GFER ACBD7 IBTK LSG1 POMP TNFRSF14 KANTR POLR2I AJM1 ZNF619 FDX2 EML3 ATP6V1D MSRB2 FCF1 RASSF4 COG4 PJVK EXOSC6 MTCH2 RNF122 TRIM38
THADA ALG8 HACD2 TRIM25 SLC35E3 TMEM69 HMG20B NAGLU RPL13 WASF2 TRAPPC2B FKBP7 TTLL5 RNF217 CAPZA2 TDRD5 ARSK SH2B1 ZNF500 ACVR1B RPS20 SHC4 MTMR9 FLNC MYBBP1A
BICD1 DNAJC11 FKBP1B MTRES1 SMC5 GPIHBP1 DPH1 NDUFAF1 RBM10 SIVA1 PACC1 ZSCAN26 MRTO4 PTPDC1 OSER1 VCF1 FNIP1 IFT52 NIT2 AKAP8 IVNS1ABP TBC1D5 SLFN12 EEF1AKMT4-ECE2 YTHDC2
CCDC85A RORC NFKB2 NUTF2 LRTOMT PRPF8 SEPTIN2 CAMKMT NOC3L BCAS3 POLDIP2 EPM2A RAB18 PKN3 ANXA6 MRPL45 PNMT MRPL1 ACSM3 PNRC1 ALDOA APTX CSRNP2 ZNF513 UBXN2A
ZNF445 ARMH1 FOXA3 RNASEK UNC119B DR1 WASHC3 RPS12 ZNF367 DNAJC8 ATP6V1E1 SAMTOR TRIM59 MVB12A RNH1 USP36 SH2B2 SNRNP40 NKAIN4 TRAM1 IL12RB1 TUT7 SLBP DSTYK USPL1
PIK3R4 TOGARAM1 KLHL20 CSNK1A1 STAM HNRNPUL1 TSPAN17 HNRNPM CHD3 NRGN BECN1 CUL9 CST9 GRM2 TEX15 FHOD1 CFAP61 NUFIP1 SRP72 RBMX MYL12A USF3 SANBR PRSS21 PGPEP1
PSMD8 CCDC28B GAPDH ZNF230 HEY1 SMIM3 CPNE2 TMEM234 RWDD4 ANKIB1 ESCO2 TEN1 GALR2 SYVN1 NAIF1 RCBTB1 RAB21 NIPBL USP48 EML2 DNAAF3 RMP64 DDX21 SULT1A2 ARPC1B
NUBP2 ZBED4 YTHDC1 ARHGAP11B ZNF136 ZNF223 CYP3A5 VAMP7 KIF20B VMP1 BBS10 DDX25 ZNF670-ZNF695 RPL38 ZNF202 PPP2R3B PI4K2B KCTD10 BLZF1 TRIM4 OTUD5 COPS2 SPRYD4 HNRNPR PALS1
ZC3H6 TM9SF4 ADRA1A ALK ART5 NPRL3 CYB5R1 GTF3A C2orf81 AKAP5 PLAAT5 DDX17 SEZ6L2 ABCA7 ERBB2 GTF2E2 PATL2 CLTCL1 SRXN1 MAK16 LIG4 ORMDL1 KIF3B ADGRF3 WASHC4
RRP12 PRDM4 NPIPB2 ZNF181 OAT LRCH4 NDRG3 DRC8 VEPH1 WAC CNTNAP1 ZNF282 SETD4 TEAD2 CLPX TICAM1 ORMDL3 TGFB2 SRR CHKA VWA8 ATOSB TTF2 PDIA4 APOBEC3C
AKR7A2 MSI1 PUS1 APIP CERS2 TACO1 ACP2 CNP TUBB4B LYPD3 SMIM26 MAPK11 GPT2 FGFR3 SCYL3 SRCIN1 SND1 FAR1 MPHOSPH8 VAMP2 SOST YKT6 C11orf91 RPS6 KIAA0586
CES2 CZIB RPLP2 ATG7 MTBP NEDD8-MDP1 ESPN ATF4 CCDC97 FBXO41 PARL IRF7 GET3 LYSMD1 USP49 HES2 CREG1 FHIP1A FASTKD1 CDK11A TFAM RNF187 ESPL1 CYSRT1 TMEM115
RFT1 ZNF321P PRR14 GET1 SUMF2 CA11 KIF18A RRAGC ZNF398 SLC38A12 NEU1 ITM2C RASL10B SLC35H1 GTPBP1 ULK3 DEPDC1 CCDC15 NEDD1 CISD3 CCDC27 PDSS2 DHRS12 ARAP1 SLIRP
TRAJ23 ZNRD2 F11R ERRFI1 SKA2 TTC6 CNOT9 SPRED3 DCAF7 SMARCAD1 ADAMTS6 RPS19 ZDHHC3 ESAM ZEB2 SGO2 NCAPH2 GCA HRC TAFA3 TSLIG2 PLXND1 HOMER1 EDEM3 ENDOG
FCRL6 GATAD1 TPPP3 PHB1 SAXO2 TRNP1 LNX2 MEF2A POLG TIPE2 H2AX BCAT2 FEM1B EIF2S2 ACAT1 CCNYL1 IL17RC UBXN1 ABHD16A GATA2 GNAL CASKIN1 TMEM167B PTGES2 TENT5A
COX7A2L ATL1 FAM161A PKP4 DYNLT2B ZSWIM4 ARF5 NDUFAF4 FBXL14 NABP2 HSDL1 IGLV3-12 HYKK EXOC6B CDIN1 CRIP1 GYPC RAPGEF1 SP140L GEMIN4 NAGK CLCC1 MGAT1 FOSL2 EIF3D
OPA3 FAM185A CARNMT1 SNTA1 ELOVL2 ARMC6 EMD GRAMD2B NFYB SRPRB PPIL4 G3BP2 RCSD1 POLN HOOK3 DDX19A COL20A1 CABP5 NME2 BBS7 NDUFA6 SLC1A1 FN1 SLC25A25 NPHP4
SSX2IP TRIM65 SLC43A1 PPP4R4 XPNPEP3 KLF2 RB1CC1 MYO9B ATP8B4 ZNF7 ZNF563 SLC3A2 SZT2 EOLA2 PICALM USE1 PPP3R1 RNASEH2A ZNF441 MORF4L1 CXorf38 BACH2 C1RL TRIM47 SMARCA4
BKGD PCID2 PFKFB1 TMEM117 MAGEF1 LATS2 AFF1 MAGOH ORAI3 OXSR1 CCSER2 RNF139 MEIOB SPR IRF2BP2 HMGB2 NRN1L ZDHHC16 GMFB FZD1 UGCG KLHL12 FAM204A EDF1 TDRD3
ST7 PCCA MCL1 PRKAA1 GPR132 NDFIP2 TBL1XR1 NCAPD2 GLYR1 RNF39 ZNF668 TCP11L2 DLX4 SNRPD1 KANSL1 MRRF BCAR1 KATNB1 TMEM267 FKBP5 MCM7 ACYP2 SCAF11 SACK1A LRRC8A
CRK HPCAL4 SOD1 MRPL13 SLC9A2 SUPT6H STK38 SLC18B1 LRRC73 FOXRED2 VPS4A MAD2L2 KIF21A LAMTOR4 ASPNAT CHM MARS2 FXR2 FKTN CD164 MADD IRAK2 ZC3HC1 KDELR1 CYB5R3
TRIM11 ZDHHC5 ARRB2 DNM1 SNAPIN RFX1 NOMO2 PSMA7 MON1A PTP4A3 SERAC1 TAS2R14 ZNF575 DEDD PELI1 ZNF77 MSANTD3 HACD3 CLCF1 NDUFS7 SNIP1 PRCC ARHGAP29 GPR108 MLLT11
TMEM135 CHML IRAK1 SLC5A3 BAIAP2 CYP20A1 ADAP2 DHX29 FIP1L1 RTEL1-TNFRSF6B GNL3L HSP90B1 GPBP1L1 MTX1 DNAJC27 PTGES SUDS3 NUDT1 RPL21 TNKS SLC25A28 FUNDC1 SAMD3 SEMA4A TUT4
DNAJB6 HMGN4 MINK1 ABCC12 COX8A ZNF212 NRARP COLEC11 BSX DNAJC14 SLC39A14 RBM15 TPRA1 MZT2A PSMD4 RPL27 MAML1 COA4 GRIFIN EIF2B5 CSNK2B RBM4 DAP3 ATXN2L NFASC
F2R AREL1 CRELD1 ZNF491 KYAT3 ZW10 IGLV2-8 QTRT1 CREBL2 MANSC1 GGN FBXO38 KLF10 TBL1X SERTAD3 CDK19 ZNF251 TRAF7 ENKUR RSPRY1 PEX12 HACD1 GOLGA1 BRD9 ZNF185
NRXN2 CCND3 ISG15 TFRC PLVAP CCNQ ZDHHC14 PCYOX1L KDM2A MORN1 COL18A1 TIMM50 MDH2 SMAP1 AAAS MRPS18C PPP1R37 OGN MIPOL1 SAFB CLEC2B CTIF LIG3 MTTP POGZ
ATG13 NANOS1 MYB NDUFA8 RUVBL2 ZSWIM3 ARID3A TRMT11 LRIG2 BMPR2 TMEM253 SEMA4F RPS13 PTS FBLIM1 CTCF CDCA4 DHX36 ZNF48 C9orf72 EIF3I KIAA1143 NDUFAF5 CSNK2A2 HIGD1A
PPP4R3B ASMTL JAKMIP1 GIPR NFATC4 CRYBG1 IGLV3-22 TRPT1 PPM1A DNAJC21 C3 TMEM120A BOP1 CLDN23 HSPB6 NDUFB5 CFLAR CPSF7 RPS27L EXOSC8 IL17RA PHF7 GLRA3 RPL26 CKLF
BBOF1 ARL16 CLIC3 USP39 AMOT SHISA5 ACAD9 ISCU NOCT TBL2 RPS2 ASTL SYCE3 MID1IP1 CA8 TRAF5 ACYP1 PIAS3 SAC3D1 CTDSPL NCK1 MYBPC2 SPPL2A METTL15 IDH3G
TSHZ1 PIERCE2 RAB13 RASIP1 CDK16 CUTA TRAPPC1 DIXDC1 SPATA24 CD8A ABCD3 MYL11 C19orf47 ENTR1 ZNF576 TSPYL4 LOC102723971 KATNAL1 HP1BP3 GON7 FAM199X CCAR2 VCPKMT FAM193B TMPPE
ADO FBXO32 TTLL4 TRAV40 VPS26C GRAMD4 BSN ECH1 GAK CLYBL ZSCAN20 GEMIN8 MCU MYO9A SPATC1L CCNA2 ZNF418 RAD51AP2 FAM171A2 PGRMC1 VPS37D ZKSCAN5 ZNF598 SGSM1 AP5M1
TRPV2 GLCE EPHX1 IKZF3 HECTD3 NHERF2 COL7A1 SLC60A2 MYRF ERMARD ATP5F1E EPB41 KIFAP3 PLK4 SIN3A HTATSF1 CIAPIN1 GGCX PRMT9 CFAP74 LPIN1 TICAM2 LRP12 MIB2 RNF227
ZSCAN30 SPRYD7 LMNA PSMB4 IFFO2 MUTYH SHF ESS2 HNRNPC TBC1D20 ZSWIM6 CCDC32 LRRC45 ZNF580 ACTB GPRC5B ITPRID2 NEK4 KLHL42 SMUG1 ZFYVE9 LIMS1 SBNO2 POFUT1 CKAP5
GSKIP AXIN1 CEP104 SLX9 KRT18 BRD8 ECHDC3 LCN8 STARD10 FN3K NAPA MEF2C KLHL7 SPACA5 SASS6 SLC6A1 COPS3 GNPDA1 MCM8 DCAF15 MS4A13 PUS7 ZNF507 MED8 SNX10
SF3B6 VTA1 FBP2 SEM1 ARL2-SNX15 FOXJ1 LGALS12 MPIG6B TMEM140 UBE2L6 B3GNT4 PIPOX DUSP19 SNX11 TMEM62 LRRC71 FER MROH5 ATG4B MCRS1 GRIK3 COQ5 APOM SNAPC3 NQO1
TMEM231 APEH AIG1 ATP6V1E2 NUDT2 PFN4 TMEM184B AK2 PSMD11 RRAS CDCA8 ZNF518B SCG3 B4GALT5 SHPRH SOCS3 CYBA FLCN MED1 PALM3 SVBP PHLDA2 PSMD13 NAF1 SAFB2
VPS37C PRDM10 ISG20 CFAP418 MIIP FBXL12 TTLL12 RPL35 FERMT3 ELK1 STAT3 URGCP-MRPS24 CCDC175 GTPBP6 KIAA1958 FGF21 ERCC3 GPR160 CIC GLCCI1 TBCA GPX5 ADAT1 SP1 VAMP3
PKLR CYB5D2 PEDS1 PTCD3 S100A2 KRTCAP2 MICAL3 ZNF843 PRKCB BMP2K EMC2 GDF15 CASP10 NSMCE2 ZNF431 COX20 PUSL1 SMIM10 SOWAHC MTFP1 PLA2G4C ARMC10 SRSF9 DPF3 SYS1-DBNDD2
DNAJB5 HDHD2 ETV6 APLP2 ATG10 ERI2 PIGZ ZNF777 RWDD3 PPP2R1A UBE3D SPMIP3 NCBP1 CCL25 CYLD VANGL2 SUPT3H ZNF214 CDC25B SERPINI1 RNF19B SLC35F6 STRADA KEL TMEM116
TCF3 DVL3 RSRP1 NMT2 IFT20 DCAF4L2 AKAP6 PLCD3 RASGRP2 ZNF726 LRAT RIC8A ZMYM2 SERTAD2 MED31 ALKBH3 ASIC4 PPP1R2 YIPF2 RPL3L TEX38 DOHH SLC14A1 CNBP DAND5
SLC4A7 ZBTB41 DDX23 RPS23 XYLB ANKRD17 MTPN CARS2 DCTN2 RABEP2 ZNF177 CDT1 PRR14L PHF14 AFG2B ACAP2 TMOD1 FREM3 IFT25 NAXD PIP4K2A ATP6V0C FBXO11 ZSCAN18 FYTTD1
CARMIL1 DNAJA3 TLCD3B HOXC13 SPRYD3 SCYL1 ITPR1 SLC45A2 QTGAL ICMT ZNF217 SLC39A3 B3GNT3 DSCC1 GOLPH3 WDR89 BRCA1 LOC402624 FERRY3 STK40 UBE2D1 MST1R PIGH LARS2 CIRSR
CRIP2 ARG2 EXD1 LRRC24 COX11 ZBTB9 HLCS ELL3 HAUS6 P4HB RAB5A UTP25 KBTBD8 AIFM2 SSNA1 RPS6KA5 ZFP91-CNTF DNLZ CISH IFT70B CSNK1G2 CYTH3 ATF6 ATP8B2 HADH
UQCC5 ZNF317 TMEM250 ZNF232 ARID5B YY1 NRP2 STAG3 AKIRIN2 WDR5 ANO6 NEK2 PGAP1 NEIL2 TMEM132B SERPINB1 STAG2 NHLRC3 TMEM41B EDN1 NMU TCF15 PXMP4 RASAL2 RASSF8
TXNIP LZIC KCNK12 CCDC88A IGFL4 PHF19 RAB3GAP2 RAB39A DAO SEPTIN12 SLC19A2 DUSP22 HIRA TSPAN18 CCHCR1 PRDM1 RAD51 YIPF4 SIRAL1 TMEM52 SLC25A37 TRUB2 POM121C CCDC150 CENPL
MBD1 KLHL29 ARHGEF1 FPGT GOSR1 BANP SMIM13 ZYX UBE4B TPM4 CMC2 TMOD3 SH2D6 PRICKLE3 EPOR PGAP2 STUM DDR1 STX2 FAM182B PCTP HYCC1 MRPL39 GTF2A2 FA2H
FRY ATP8B3 UPP1 KIAA0513 PXK CMIP PDS5B BAZ2A STXBP5 ASNSD1 RBM7 ZNF724 RAB35 DDOST SRGAP3 HEXD GRK2 MIGA1 ATAD2B NBAS ZNF234 ANG CCNT1 PSMB8 GPANK1
BCS1L PAGE5 MCRIP1 ZNF561 OGFOD3 ZNF543 TEX14 WDR38 DNAJA1 ERCC8 MRPL16 SECISBP2 MECOM FJX1 DNAAF8 CIMAP1B LBR VPS41 TRIO MEX3A BPGM CTCFL PIGT PIP5K1B TMEM41A
CRACDL IL10RA BTG1 ATP5PD ENKD1 MOGAT3 EFR3A ZNF589 CHCT1 MKRN1 AFG3L2 GGCT LRP1 MTMR12 MRPL51 VKORC1L1 RPH3AL PIK3C2B MTRNR2L1 ZSWIM9 EOGT ACAT2 TOR4A NAA40 GPR137C
DNASE1 SYT5 ICE2 EID2B DPM3 CENPW CDC42 PRIM2 ST3GAL1 LDLRAP1 GOLT1A DHX16 PUM2 TRA2A CSKMT FOXL2NB ANKRD24 LANCL2 BAG6 MSANTD1 FUT4 LINS1 TNNI2 DIAPH3 RPA2
IQCB1 TBX1 CCDC92 CHCHD5 HSPA9 MARCKSL1 COA6 ZNF518A GNL2 COG6 BLOC1S5-TXNDC5 KCNT1 CRADD ZNF224 IMMP2L DTL SLC22A5 SYN1 PLK3 DYNLT4 FUBP1 HCFC1 RRM1 DGCR6L RAB24
CCNJL EDEM2 CUEDC1 ASIC3 RNASE4 TTC4 CHURC1 KCNK7 RPL34 RECQL4 CIZ1 DVL2 GHRL GCHFR LENG8 UCHL3 ZNF879 STT3B ANKRD62 FKBP15 RRM2B SPMAP2L DENND5A SLC38A6 DOCK9
LUZP1 NTAN1 PRAME IL6R EMILIN2 DAGLA MEGF9 HPCAL1 CXCL12 CNOT6 HNRNPA0 UNC79 MBTD1 TGIF2-RAB5IF ZNF182 ZNF408 SAMM50 IGLV1-44 ICA1L HSP90AA1 CBX5 MORF4L2 TMEM80 TRIM56 VAX2
PHYH TTC38 HAUS4 FCRLB FASN ECM1 SH2D5 BBS4 NFIA NR1D1 PORCN PITPNC1 PPFIA4 COX15 PCGF3 H2AZ2 STAT1 H6PD ZBTB21 IL23A ZBTB18 MAEL URI1 RAB34 TIGD4
NCKAP1 PTGER3 LPCAT1 TOR1A PRR12 STX12 RALGDS CCT8 TBK1 SLC6A6 SMYD5 PCSK4 CDHR2 FAM13A C21orf91 RIGI TFG CTNNA2 PSRC1 RBBP4 C1GALT1C1 WDR5B MATN1 MKS1 RAB27A
ARHGAP4 ANGEL1 SLC27A2 PLAAT2 MGA SRGN AGTPBP1 ZNF688 CDCA3 DPH6 NECTIN1 ING1 ZUP1 C5orf34 BCOR ANKRD31 PNPLA4 SLC6A19 MGAT5 P3H1 HBEGF TTC1 MCF2L2 TGIF2 KCTD3
BICRA ZGRF1 PAQR4 PFN1 PBX4 TBC1D24 PPIA GID8 RASGEF1C RBM19 YY1AP1 TXN2 ZNF671 PPP4R2 ACSM4 KLF6 NUDT18 PCCB SDHB ZNF749 AMER1 RHBDL1 AP1M1 ZNF512 TEX261
PNPO TOMM6 ZNF143 GAREM2 TRPA1 INSYN2B SRPRA SRD5A1 ABHD5 ZNF266 SCLY KLHL17 NSMCE1 NT5C3A ADARB1 HDAC7 TPGS2 CHAF1A INPP5F WDR73 ARF1 KCTD6 SPDYC DDX39A NIPA2
EBF4 GOT1 SOX5 DVL1 FMR1 RAE1 RPS15 KCNB1 ZBTB24 TMEM245 ZNF572 LPIN2 POC1B-GALNT4 EEF1B2 POP5 INTS2 SOD2 TMX3 ENOPH1 GOLGB1 PDE11A BRIP1 SDAD1 ASB8 PITX1
RBM12B TMEM214 SBK1 TLE3 ORC2 CTC1 DERPC SPG11 HNRNPK GOLM2 INAFM1 RPS15A ZNF644 ARPC4-TTLL3 UBR7 CCDC6 PIGG PANK2 LRRC8D SMU1 IGLV11-55 PGGHG SEC11C ZNF324 NCSTN
RPL26L1 METTL9 PCDH12 DCAF6 TUBA4A ADAM10 CALHM5 ADAM17 CALCRL CADM4 HOXB3 SELENOP RPL7A MAP3K5 SFT2D3 GADD45GIP1 ZNF711 BCKDHB SLC35E1 RAP1B CRYBG3 PIP4K2B FGGY SCG5 PLXNA2
TRIP6 ERCC6 CD99L2 MGME1 PFAS CDIPT PEX5 ZCCHC2 NXF1 NDUFA2 U2AF2 IKBIP MAMDC4 GID4 CENPS-CORT PGM2L1
